Organism: Mus musculus
Source: miEAA, NPInter mature

microRNAs (5):
mmu-miR-135a-5p, mmu-miR-135b-5p, mmu-miR-216b-5p, mmu-miR-296-5p, mmu-miR-6386

microRNA set: Cd47
